# Endocarditis

Organism: Homo sapiens
Source: Enrichr library DisGeNET
Set type: genes associated with a disease
Resource: https://www.disgenet.org

Genes (18):
- AMBP (alpha-1-microglobulin/bikunin precursor)
- FBN1 (fibrillin 1)
- FN1 (fibronectin 1)
- G6PD (glucose-6-phosphate dehydrogenase)
- HCCS (holocytochrome c synthase)
- HSPD1 (heat shock protein family D (Hsp60) member 1)
- IL1A (interleukin 1 alpha)
- MMP2 (matrix metallopeptidase 2)
- MMP9 (matrix metallopeptidase 9)
- PRF1 (perforin 1)
- SERPINH1 (serpin family H member 1)
- SLC9A6 (solute carrier family 9 member A6)
- SMOX (spermine oxidase)
- TIMP2 (TIMP metallopeptidase inhibitor 2)
- TNF (tumor necrosis factor)
- TNFRSF1B (TNF receptor superfamily member 1B)
- TNIP1 (TNFAIP3 interacting protein 1)
- VWF (von Willebrand factor)
